oxidoreductase activity, acting on paired donors, with incorporation or reduction of molecular oxygen, reduced pteridine as one donor, and incorporation of one atom of oxygen
Canis lupus familiaris, Gene Ontology annotations

Catalysis of an oxidation-reduction (redox) reaction in which hydrogen or electrons are transferred from reduced pteridine and one other donor, and one atom of oxygen is incorporated into one donor.

Identifier: GO:0016714
Parent terms: is a monooxygenase activity; is a oxidoreductase activity, acting on paired donors, with incorporation or reduction of molecular oxygen
Child terms with annotated genes: phenylalanine 4-monooxygenase activity (2); tryptophan 5-monooxygenase activity (2); tyrosine 3-monooxygenase activity (1); glyceryl-ether monooxygenase activity (1)
Aspect: molecular function
Evidence codes: IEA electronic annotation

Genes annotated directly: enables, IEA (4):
- TH (tyrosine hydroxylase)
- TPH1 (tryptophan hydroxylase 1)
- TPH2 (tryptophan hydroxylase 2)
- PAH (phenylalanine hydroxylase)

Further genes annotated to more specific terms (2):
AGMO, PCBD1
